# neuron cell-cell adhesion

Organism: Xenopus tropicalis
Source: Gene Ontology annotations
Aspect: biological process
Evidence codes: IBA biological aspect of ancestor

The attachment of a neuron to another cell via adhesion molecules.

Genes annotated directly (3):
- astn2 (astrotactin 2): involved in, IBA
- astn1 (astrotactin 1): involved in, IBA
- nlgn3 (neuroligin 3): involved in, IBA

Identifier: GO:0007158
Synonyms: neuron adhesion; neuronal cell adhesion
Parent terms: is a cell-cell adhesion
